# PMC5323396 F3

Organism: Homo sapiens
Source: Enrichr library PFOCR Pathways 2023
Set type: genes read from a pathway figure of a published paper
Resource: https://pfocr.wikipathways.org/

Genes (9):
GSK3B, LRP5, LRP6, MYD88, NLK, PIAS1, RAC1, REL, RELA

Study: PMC5323396
